phosphatidylinositol transfer activity
Mus musculus, Gene Ontology annotations

Removes phosphatidylinositol from a membrane or a monolayer lipid particle, transports it through the aqueous phase while protected in a hydrophobic pocket, and brings it to an acceptor membrane or lipid particle.

Identifier: GO:0008526
Synonyms: phosphatidylinositol carrier activity
Parent terms: is a lipid transfer activity
Aspect: molecular function
Evidence codes: IBA biological aspect of ancestor; IDA direct assay; IEA electronic annotation; IMP mutant phenotype; ISO sequence orthology; ISS sequence or structural similarity

Genes annotated directly (11):
- Pitpnm2 (phosphatidylinositol transfer protein, membrane-associated 2): enables, IEA; IBA; ISO
- Pitpnb (phosphatidylinositol transfer protein, beta): enables, IEA; ISS; IBA; ISO
- Scp2 (sterol carrier protein 2, liver): enables, ISO
- Pitpnm3 (PITPNM family member 3): enables, IEA
- Pitpnc1 (phosphatidylinositol transfer protein, cytoplasmic 1): enables, IEA; ISO; ISS; IBA
- Pitpnm1 (phosphatidylinositol transfer protein, membrane-associated 1): enables, IEA; ISS; IBA; ISO
- Pitpna (phosphatidylinositol transfer protein, alpha): enables, IDA PMID:8049244; IEA; IBA; ISO
- Tnfaip8l3 (tumor necrosis factor, alpha-induced protein 8-like 3): enables, IMP PMID:25242044; IBA
- C2cd2l (C2 calcium-dependent domain containing 2-like): enables, ISS; IBA; IEA; ISO
- Pltp (phospholipid transfer protein): enables, IMP PMID:10079112
- Osbpl2 (oxysterol binding protein-like 2): enables, ISS; IEA; ISO
